Organism: Escherichia coli K-12
Source: Gene Ontology annotations
Aspect: molecular function
Evidence codes: IBA biological aspect of ancestor

Genes annotated directly (1):
- tmcA (tRNA(Met) cytidine acetyltransferase): enables, IBA

GO term: 18S rRNA cytidine N-acetyltransferase activity
Catalysis of the reaction: a cytidine in 18S rRNA + acetyl-CoA + ATP + H2O = an N(4)-acetylcytidine in 18S rRNA + ADP + phosphate + CoA + H+.
Identifier: GO:1990883
Parent terms: is a N-acetyltransferase activity; is a catalytic activity, acting on a rRNA
